Griscelli syndrome type 3 ORPHA:79478
Homo sapiens, Enrichr library Orphanet Augmented 2021

Set type: genes associated with a disease
Resource: http://www.orphadata.org/

Genes (102):
- ABLIM3 (actin binding LIM protein family member 3)
- AC009237
- ADAM9 (ADAM metallopeptidase domain 9)
- AFF4 (ALF transcription elongation factor 4)
- AHNAK2 (AHNAK nucleoprotein 2)
- ALCAM (activated leukocyte cell adhesion molecule)
- ALDH1A3 (aldehyde dehydrogenase 1 family member A3)
- ANKIB1 (ankyrin repeat and IBR domain containing 1)
- APBB2 (amyloid beta precursor protein binding family B member 2)
- APOD (apolipoprotein D)
- APP (amyloid beta precursor protein)
- ARFGEF3 (ARFGEF family member 3)
- ARHGAP29 (Rho GTPase activating protein 29)
- ARHGAP32 (Rho GTPase activating protein 32)
- ARHGEF28 (Rho guanine nucleotide exchange factor 28)
- ASAP2 (ArfGAP with SH3 domain, ankyrin repeat and PH domain 2)
- ATP8B1 (ATPase phospholipid transporting 8B1)
- BHLHE41 (basic helix-loop-helix family member e41)
- BMPR2 (bone morphogenetic protein receptor type 2)
- CAMSAP2 (calmodulin regulated spectrin associated protein family member 2)
- CC2D2A (coiled-coil and C2 domain containing 2A)
- CCDC149 (coiled-coil domain containing 149)
- CLIP1 (CAP-Gly domain containing linker protein 1)
- CLOCK (clock circadian regulator)
- COL12A1 (collagen type XII alpha 1 chain)
- DIP2C (DIP2 acetate--CoA ligase C (putative))
- DNAH5 (dynein axonemal heavy chain 5)
- DOCK1 (dedicator of cytokinesis 1)
- DST (dystonin)
- DYNC1H1 (dynein cytoplasmic 1 heavy chain 1)
- EPS8 (EGFR pathway substrate 8, signaling adaptor)
- FAM114A1 (family with sequence similarity 114 member A1)
- FMN1 (formin 1)
- GOLGB1 (golgin B1)
- GPNMB (glycoprotein nmb)
- HRNR (hornerin)
- HTRA1 (HtrA serine peptidase 1)
- INSYN2A (inhibitory synaptic factor 2A)
- ITGA2 (integrin subunit alpha 2)
- ITGA3 (integrin subunit alpha 3)
- ITGAV (integrin subunit alpha V)
- KCNMA1 (potassium calcium-activated channel subfamily M alpha 1)
- LPP (LIM domain containing preferred translocation partner in lipoma)
- MAP2 (microtubule associated protein 2)
- MLPH (melanophilin)
- MRTFB (myocardin related transcription factor B)
- MYO10 (myosin X)
- MYO1E (myosin IE)
- MYO5A (myosin VA)
- MYOF (myoferlin)
- NAV3 (neuron navigator 3)
- NCKAP5 (NCK associated protein 5)
- NIPAL2 (NIPA like domain containing 2)
- NRP1 (neuropilin 1)
- OSBPL1A (oxysterol binding protein like 1A)
- OSMR (oncostatin M receptor)
- PALLD (palladin, cytoskeletal associated protein)
- PARVA (parvin alpha)
- PCDHGA12 (protocadherin gamma subfamily A, 12)
- PCDHGA2 (protocadherin gamma subfamily A, 2)
- PCDHGA4 (protocadherin gamma subfamily A, 4)
- PCDHGA7 (protocadherin gamma subfamily A, 7)
- PCDHGA9 (protocadherin gamma subfamily A, 9)
- PCDHGB5 (protocadherin gamma subfamily B, 5)
- PCDHGC3 (protocadherin gamma subfamily C, 3)
- PCDHGC5 (protocadherin gamma subfamily C, 5)
- PKD2 (polycystin 2, transient receptor potential cation channel)
- PLA2R1 (phospholipase A2 receptor 1)
- PLCB4 (phospholipase C beta 4)
- PLK2 (polo like kinase 2)
- PPFIBP1 (PPFIB scaffold protein 1)
- PPP2R3A (protein phosphatase 2 regulatory subunit B''alpha)
- PRICKLE2 (prickle planar cell polarity protein 2)
- PSD3 (pleckstrin and Sec7 domain containing 3)
- PTPN13 (protein tyrosine phosphatase non-receptor type 13)
- RAPH1 (Ras association (RalGDS/AF-6) and pleckstrin homology domains 1)
- RASAL2 (RAS protein activator like 2)
- RASSF8 (Ras association domain family member 8)
- RIN2 (Ras and Rab interactor 2)
- SASH1 (SAM and SH3 domain containing 1)
- SCARB2 (scavenger receptor class B member 2)
- SCUBE2 (signal peptide, CUB domain and EGF like domain containing 2)
- SECISBP2L (SECIS binding protein 2 like)
- SEMA3C (semaphorin 3C)
- SETD7 (SET domain containing 7, histone lysine methyltransferase)
- SHROOM2 (shroom family member 2)
- SNTB2 (syntrophin beta 2)
- SPIRE1 (spire type actin nucleation factor 1)
- SRGAP1 (SLIT-ROBO Rho GTPase activating protein 1)
- STARD13 (StAR related lipid transfer domain containing 13)
- SYTL2 (synaptotagmin like 2)
- TANC2 (tetratricopeptide repeat, ankyrin repeat and coiled-coil containing 2)
- TBC1D9 (TBC1 domain family member 9)
- THSD4 (thrombospondin type 1 domain containing 4)
- TJP1 (tight junction protein 1)
- TNS2 (tensin 2)
- TRIO (trio Rho guanine nucleotide exchange factor)
- TRIP11 (thyroid hormone receptor interactor 11)
- UACA (uveal autoantigen with coiled-coil domains and ankyrin repeats)
- ZBTB38 (zinc finger and BTB domain containing 38)
- ZNF462 (zinc finger protein 462)
- ZNF532 (zinc finger protein 532)
